# hexose transmembrane transporter activity

Organism: Caenorhabditis elegans
Source: Gene Ontology annotations
Aspect: molecular function
Evidence codes: IBA biological aspect of ancestor

Enables the transfer of a hexose sugar, a monosaccharide with 6 carbon atoms, from one side of a membrane to the other.

Genes annotated directly: enables, IBA (22):
- Y61A9LA.1 (Major facilitator superfamily (MFS) profile domain-containing protein)
- F11D5.7 (Major facilitator superfamily (MFS) profile domain-containing protein)
- K09C4.5 (Major facilitator superfamily (MFS) profile domain-containing protein)
- Y37A1A.3 (Major facilitator superfamily (MFS) profile domain-containing protein)
- C35A11.4 (Major facilitator superfamily (MFS) profile domain-containing protein)
- fdgt-2 (Major facilitator superfamily (MFS) profile domain-containing protein)
- fdgt-1 (Facilitated glucose transporter protein 1)
- Y39B6A.41 (Major facilitator superfamily (MFS) profile domain-containing protein)
- C03B1.13 (Major facilitator superfamily (MFS) profile domain-containing protein)
- R09B5.11 (Facilitated glucose transporter homolog)
- F13B12.2 (Major facilitator superfamily (MFS) profile domain-containing protein)
- F11D5.5 (MFS domain-containing protein)
- slcf-2 (Major facilitator superfamily (MFS) profile domain-containing protein)
- K08H10.6 (Major facilitator superfamily (MFS) profile domain-containing protein)
- F48E3.2 (Major facilitator superfamily (MFS) profile domain-containing protein)
- K09C4.4 (Major facilitator superfamily (MFS) profile domain-containing protein)
- K09C4.1 (MFS domain-containing protein;Major facilitator superfamily (MFS) profile domain-containing protein)
- K08F9.1 (Major facilitator superfamily (MFS) profile domain-containing protein)
- Y39E4B.5 (Major facilitator superfamily (MFS) profile domain-containing protein)
- F53H8.3 (Major facilitator superfamily (MFS) profile domain-containing protein)
- C03B1.7 (uncharacterized protein)
- ZK829.9 (Major facilitator superfamily (MFS) profile domain-containing protein)

Identifier: GO:0015149
Parent terms: is a monosaccharide transmembrane transporter activity
